GO term: calmodulin binding
Species: Rattus norvegicus
Database: Gene Ontology annotations
Description: Binding to calmodulin, a calcium-binding protein with many roles, both in the calcium-bound and calcium-free states.
Identifier: GO:0005516
Parent terms: is a protein binding
Aspect: molecular function
Evidence codes: IBA biological aspect of ancestor; IDA direct assay; IEA electronic annotation; IMP mutant phenotype; IPI physical interaction; ISO sequence orthology; ISS sequence or structural similarity; TAS traceable author statement

Genes annotated directly (50):
- Myo7a (myosin VIIA): enables, IDA PMID:12466270; ISO
- Unc13b (unc-13 homolog B): enables, IDA PMID:19492809; IDA (positively regulates synaptic vesicle priming) PMID:22966208; IBA; IEA
- Pcyt1a (phosphate cytidylyltransferase 1A, choline): enables, IDA PMID:17804406
- Rit2 (Ras-like without CAAX 2): enables, ISS; IBA; IEA; ISO
- Pik3r1 (phosphoinositide-3-kinase regulatory subunit 1): enables, IPI with Calm1 PMID:17492691
- Trpv4 (transient receptor potential cation channel, subfamily V, member 4): enables, ISS; IEA; ISO
- Cacna1a (calcium voltage-gated channel subunit alpha1 A): enables, IDA PMID:15980432
- Camkv (CaM kinase-like vesicle-associated): enables, IDA PMID:8283228; IBA
- Nos1 (nitric oxide synthase 1): enables, IDA PMID:14966111; IDA PMID:20529840; IEA
- Wfs1 (wolframin ER transmembrane glycoprotein): enables, IMP PMID:19292454
- Enkur (enkurin, TRPC channel interacting protein): enables, IBA; ISO
- Iqcf1 (IQ motif containing F1): enables, IBA; IEA; ISO
- Camk2g (calcium/calmodulin-dependent protein kinase II gamma): enables, IEA; IBA
- Ceacam1 (CEA cell adhesion molecule 1): enables, IDA PMID:8576129
- Iqgap2 (IQ motif containing GTPase activating protein 2): enables, IBA; ISO
- Ppp3ca (protein phosphatase 3 catalytic subunit alpha): enables, IDA PMID:12135494; IBA; ISO
- Myo1d (myosin ID): enables, IDA PMID:12719468; IDA PMID:15853803; IMP PMID:8034741
- Camkk2 (calcium/calmodulin-dependent protein kinase kinase 2): enables, IDA PMID:16054095
- Kcnq3 (potassium voltage-gated channel subfamily Q member 3): enables, IDA PMID:24333508; ISO
- Ppp3cb (protein phosphatase 3 catalytic subunit beta): enables, IDA PMID:12135494; IBA; ISO
- Ryr2 (ryanodine receptor 2): enables, ISS; IEA; ISO
- Unc13a (unc-13 homolog A): enables, IDA PMID:19492809; IDA PMID:20010694; IBA; IEA; 1 more
- Kcnh1 (potassium voltage-gated channel subfamily H member 1): enables, IDA PMID:27516594
- Grm4 (glutamate metabotropic receptor 4): enables, IPI with Calm1 PMID:21855531
- Cdk5rap2 (CDK5 regulatory subunit associated protein 2): enables, ISS; IEA; ISO
- Scn3a (sodium voltage-gated channel alpha subunit 3): enables, IDA PMID:16912065
- Kcnn2 (potassium calcium-activated channel subfamily N member 2): enables, IDA PMID:11323678; IMP PMID:18701069; IDA PMID:9774106; IEA; 1 more
- Pcp4 (Purkinje cell protein 4): enables, IDA PMID:10751438; IBA; ISO
- Strn (striatin): enables, IDA PMID:8769426
- Nrgn (neurogranin): enables, IDA PMID:8080473; IEA; ISO
- Grm7 (glutamate metabotropic receptor 7): enables, IPI with UniProtKB:P0DP29 PMID:12021391; IPI with Calm2 PMID:12021391; IPI with Calm3 PMID:12021391; IPI with Calm1 PMID:21855531
- Unc13c (unc-13 homolog C): enables, IDA (positively regulates synaptic vesicle priming) PMID:22966208; IBA; IEA
- Ddx5 (DEAD-box helicase 5): enables, IDA PMID:7525583
- Syt1 (synaptotagmin 1): enables, IDA PMID:2333096
- Trpv1 (transient receptor potential cation channel, subfamily V, member 1): enables, IDA PMID:17582331
- Camkk1 (calcium/calmodulin-dependent protein kinase kinase 1): enables, IDA PMID:16054095; IBA
- Plcb1 (phospholipase C beta 1): enables, IBA; IEA; ISO
- Adcy8 (adenylate cyclase 8): enables, IDA PMID:16258073; IDA PMID:19305019
- Plcb3 (phospholipase C beta 3): enables, IBA; ISO
- Atp5if1 (ATP synthase inhibitory factor subunit 1): enables, ISS
- Egfr (epidermal growth factor receptor): enables, IDA PMID:9788758
- Eef2k (eukaryotic elongation factor-2 kinase): enables, IEA; ISS; ISO
- Grm5 (glutamate metabotropic receptor 5): enables, TAS PMID:12021391
- Myo1c (myosin 1C): enables, IDA PMID:18729383
- Camsap1 (calmodulin regulated spectrin-associated protein 1): enables, IDA PMID:24117850; IEA
- Phkg2 (phosphorylase kinase catalytic subunit gamma 2): enables, IDA PMID:1370475; IEA
- Mip (major intrinsic protein of lens fiber): enables, ISS
- Nos3 (nitric oxide synthase 3): enables, IDA PMID:7545663; IEA; ISO
- Iqgap3 (IQ motif containing GTPase activating protein 3): enables, IBA; IEA; ISO
- Camk2b (calcium/calmodulin-dependent protein kinase II beta): enables, IEA; IBA

Genes annotated directly: enables, ISO (24):
- Atp2b2 (ATPase plasma membrane Ca2+ transporting 2)
- Basp1 (brain abundant, membrane attached signal protein 1)
- Cacna1c (calcium voltage-gated channel subunit alpha1 C)
- Dapk2 (death-associated protein kinase 2)
- Eef1a1 (eukaryotic translation elongation factor 1 alpha 1)
- Esr1 (estrogen receptor 1)
- Grin1 (glutamate ionotropic receptor NMDA type subunit 1)
- Iqgap1 (IQ motif containing GTPase activating protein 1)
- Kcnq1 (potassium voltage-gated channel subfamily Q member 1)
- Mbp (myelin basic protein)
- Myo5a (myosin VA)
- Myo6 (myosin VI)
- Myo9b (myosin IXb)
- Scn2a (sodium voltage-gated channel alpha subunit 2)
- Scn5a (sodium voltage-gated channel alpha subunit 5)
- Slc8a1 (solute carrier family 8 member A1)
- Smtnl1 (smoothelin-like 1)
- Sphk1 (sphingosine kinase 1)
- Tprg1l (tumor protein p63 regulated 1-like)
- Trpc2 (transient receptor potential cation channel subfamily C member 2)
- Ttn (titin)
- Ubr4 (ubiquitin protein ligase E3 component n-recognin 4)
- Vamp2 (vesicle-associated membrane protein 2)
- Xndc1n (XRCC1 N-terminal domain containing 1, N-terminal like)

Genes annotated directly: enables, IBA (11):
Camk1 Camk1g Camk4 Gap43 Mapkapk2 Mapkapk3 Mapkapk5 Mknk1 Mknk2 Pnck Rit1

Genes annotated directly: enables, IEA; ISO (12):
Adora2a, Akap5, Aspm, Atp2b4, Cfap221, Dapk1, Fkbp8, Iqcb1, Map6d1, Marcks, Myo3a, Slc24a4

Genes annotated directly: enables, IEA (12):
- AABR07037995.1
- Akap12 (A-kinase anchoring protein 12)
- Cald1 (caldesmon 1)
- Camsap2 (calmodulin regulated spectrin-associated protein family, member 2)
- Camsap3 (calmodulin regulated spectrin-associated protein family, member 3)
- Map6 (microtubule-associated protein 6)
- Marcksl1 (MARCKS-like 1)
- Nos2 (nitric oxide synthase 2)
- Phka1 (phosphorylase kinase regulatory subunit alpha 1)
- Phka2 (phosphorylase kinase regulatory subunit alpha 2)
- Phkb (phosphorylase kinase regulatory subunit beta)
- Phkg1 (phosphorylase kinase catalytic subunit gamma 1)

Genes annotated directly: enables, ISS; ISO (8):
Akt1 Syt7 Ngfr Kcnq2 Fas Myo1e Trpv6 Drc9

Genes annotated directly: enables, IEA; IBA; ISO (5):
- Kcnn1 (potassium calcium-activated channel subfamily N member 1)
- Camk2a (calcium/calmodulin-dependent protein kinase II alpha)
- Kcnn3 (potassium calcium-activated channel subfamily N member 3)
- Camk2d (calcium/calmodulin-dependent protein kinase II delta)
- Kcnn4 (potassium calcium-activated channel subfamily N member 4)
